# NEURON

Organism: Homo sapiens
Source: Enrichr library TISSUES Curated 2025
Set type: genes or proteins expressed in a tissue or cell type
Resource: https://tissues.jensenlab.org/Search

Genes (28):
- NUMB (NUMB endocytic adaptor protein)
- SNTG2 (syntrophin gamma 2)
- ZNFX1 (zinc finger NFX1-type containing 1)
- TRIM8 (tripartite motif containing 8)
- SMC3 (structural maintenance of chromosomes 3)
- KCNE5 (potassium voltage-gated channel subfamily E regulatory subunit 5)
- RBM23 (RNA binding motif protein 23)
- SUFU (SUFU negative regulator of hedgehog signaling)
- RIT2 (Ras like without CAAX 2)
- SNTG1 (syntrophin gamma 1)
- FAM161B (FAM161 centrosomal protein B)
- CHD1L (chromodomain helicase DNA binding protein 1 like)
- DCTN4 (dynactin subunit 4)
- WNK1 (WNK lysine deficient protein kinase 1)
- DACH2 (dachshund family transcription factor 2)
- DZANK1 (double zinc ribbon and ankyrin repeat domains 1)
- PARD3B (par-3 family cell polarity regulator beta)
- MCM8 (minichromosome maintenance 8 homologous recombination repair factor)
- CHEK2 (checkpoint kinase 2)
- ATP2C1 (ATPase secretory pathway Ca2+ transporting 1)
- MPG (N-methylpurine DNA glycosylase)
- CACNA1A (calcium voltage-gated channel subunit alpha1 A)
- FCSK (fucose kinase)
- XXYLT1 (xyloside xylosyltransferase 1)
- SLC27A3 (solute carrier family 27 member 3)
- NOL4L (nucleolar protein 4 like)
- TLR3 (toll like receptor 3)
- SAV1 (salvador family WW domain containing protein 1)
